# GO0008565 protein transporter activity

Organism: Mus musculus
Source: miEAA, miRWalk GO mature

microRNAs (22):
mmu-let-7b-5p, mmu-miR-124-3p, mmu-miR-136-5p, mmu-miR-149-5p, mmu-miR-15a-5p, mmu-miR-17-5p, mmu-miR-181a-5p, mmu-miR-190a-5p, mmu-miR-19b-3p, mmu-miR-223-3p, mmu-miR-24-3p, mmu-miR-26a-5p, mmu-miR-297a-5p, mmu-miR-301b-3p, mmu-miR-30e-5p, mmu-miR-324-3p, mmu-miR-340-5p, mmu-miR-362-5p, mmu-miR-425-5p, mmu-miR-758-3p, mmu-miR-7b-5p, mmu-miR-9-5p
